Organism: Danio rerio
Source: FishEnrichr library GO Biological Process GeneRIF Predicted zscore
Set type: genes predicted for the term from their co-expression with genes already linked to it

Genes (55):
- abrab (actin binding Rho activating protein b)
- cdx1a (caudal type homeobox 1a)
- fzd3a (frizzled class receptor 3a)
- elovl5 (ELOVL fatty acid elongase 5)
- cdc42 (cell division cycle 42)
- tgfb1a (transforming growth factor, beta 1a)
- lrp2a (low density lipoprotein receptor-related protein 2a)
- mmp25b (matrix metallopeptidase 25b)
- pcdh15a (protocadherin-related 15a)
- cap1 (cyclase associated actin cytoskeleton regulatory protein 1)
- dner (delta/notch like EGF repeat containing)
- fgf23 (fibroblast growth factor 23)
- ebf3a (EBF transcription factor 3a)
- hs1bp3 (HCLS1 binding protein 3)
- gadd45ab (growth arrest and DNA damage inducible alpha b)
- dkk3a (dickkopf WNT signaling pathway inhibitor 3a)
- klf9 (KLF transcription factor 9)
- selp (selectin P)
- ghra (growth hormone receptor a)
- gnb1a (G protein subunit beta 1a)
- pth4 (parathyroid hormone 4)
- LOC100149700
- cebp1 (CCAAT/enhancer binding protein (C/EBP) 1)
- asic1a (acid sensing ion channel subunit 1a)
- cebpa (CCAAT enhancer binding protein alpha)
- cyp21a2 (cytochrome P450 family 21 subfamily A member 2)
- wasb (WASP actin nucleation promoting factor b)
- epha4b (eph receptor A4b)
- lgr4 (leucine rich repeat containing G protein-coupled receptor 4)
- aicda (activation induced cytidine deaminase)
- cxcr4b (C-X-C motif chemokine receptor 4b)
- gnrh3 (gonadotropin-releasing hormone 3)
- sema3aa (sema domain, immunoglobulin domain (Ig), short basic domain, secreted, (semaphorin) 3Aa)
- gcgrb (glucagon receptor b)
- tgfbi (transforming growth factor, beta-induced)
- rac2 (Rac family small GTPase 2)
- popdc2 (popeye domain cAMP effector 2)
- scinlb (scinderin like b)
- calr (calreticulin)
- slc4a3 (solute carrier family 4 member 3)
- ldb2a (LIM domain binding 2a)
- pcdh19 (protocadherin 19)
- spi1b (Spi-1 proto-oncogene b)
- atp6v1h (ATPase H+ transporting V1 subunit H)
- amfra (autocrine motility factor receptor a)
- anos1a (anosmin 1a)
- elavl4 (ELAV like RNA binding protein 4)
- hipk2 (homeodomain interacting protein kinase 2)
- arl6ip1 (ARL6 interacting reticulophagy regulator 1)
- reep6 (receptor accessory protein 6)
- socs3a (suppressor of cytokine signaling 3a)
- xbp1 (X-box binding protein 1)
- apol1 (apolipoprotein L1)
- mpx (myeloid-specific peroxidase)
- gdnfa (glial cell derived neurotrophic factor a)

Gene list: protein targeting to peroxisome (GO:0006625)
